Organism: Mus musculus
Source: RegNetwork

Targets (419):
Polr3f Zfp46 Zfp12 Kcnc1 Nol10 Faah Ankrd10 Clk3 Htra3 Ldlrad3 Copb1 Tex14 Actr3b Dact3 Patz1 Hnrnpf Cbx5 Slain2 Mageb4 Il17rd Platr28 Tgds Cnot4 Ift56 Rbm24
Nf2 Cd28 Trp63 Igsf3 Ccl4 Fnip2 St6galnac3 Pkd2 Cdc5l Zranb2 Lcor Tor1aip1 Lgr5 Tespa1 Alg11 Klhl29 Myo5a Zmat4 Nrp1 Frmpd4 Tshz1 Nrl Glt8d1 Kl Opcml
Eya2 Efcab14 Micall1 Erc1 Enah Mtf1 Atp8a1 Fzd7 1700025G04Rik Mapre1 Zfp706 Map2 Srp72 Thnsl1 Chl1 Smco1 Psd3 Parp16 Prmt1 Skap2 Mga Tanc2 Man1a2 Skap1 Nova1
Alg9 Wipf2 Kcnd2 Zbtb34 Pnma2 Prrx1 Gramd1c Eif3f Dlgap4 Ranbp17 Fmn2 Rfx7 Slc17a7 Nmnat2 Fhod3 Cramp1 Mapre2 Cnnm3 Stpg2 Samd8 Pitx2 Marchf8 Sox7 Dcbld2 Slc7a14
Rab40b Apod Gsk3b Tecta H2az2 Tspan13 Rad54l2 Sdc1 Stc1 Prr14l Mtmr11 Tnrc6b Tia1 Bcl11a Snx27 Tmed8 Melk Ubfd1 Eid2 Smarcc1 Atxn1l Zc3h10 Asxl2 Ggnbp2 Atf2
Plin2 Map3k12 Phf12 Sar1b Tbx20 Prtg Slf2 Atxn10 Kcnj12 Rangrf Creld1 Atf7 Hoxd3 Reln Herc4 Tardbp Lin7a Tmem11 Csnk2a1 Il1rl1 Trip12 Nxnl1 Zmat3 Dusp8 Med12
Maz Tcf4 Cnn3 Tlnrd1 Gnl3l Polr2g Mmgt1 Stxbp6 Tmbim6 Ostf1 Slc1a1 Srl Rsrp1 Camk2d Myo9a Ajuba Surf4 Pde4b Sntb2 Ppig Ccl5 Ccdc116 Ubqln1 Dnase2a Mrpl35
Ptprn2 Septin6 Nfe2l2 Zfp865 Kazn Rpia Hoxb8 Gria1 Wnk1 Zc3h18 Ahsg Slc28a3 Gsx2 Dnmt3l Ehmt2 Prkg2 Plagl2 Zfhx4 Phc3 En1 Skp1 Csnk1a1 Bag1 Muc20 Fntb
Tram1 Clasrp Hoxd13 Slc4a8 St8sia1 Zbtb8a Vps13d Daxx Psme1 Ephb1 Hif1an Slc35g1 Canx Dlc1 Ankrd52 Bpnt1 Ercc6 Mef2c Cpd Cept1 Mark2 Zfp518a Parg Fosl2 Prrc2b
Krcc1 Rock1 Galnt1 Hlf BC030336 Cnot9 Zc3h11a Xpr1 Gmds Plppr5 Rassf3 Btg1 Cdc23 Atp6v1f Zfp952 Zfp697 Utp23 Mtpn Stk11 Nlrp4b Pbx1 Gpr155 Zkscan8 Sec61a2 Aadat
Tnp1 Purg Adat1 Ntrk2 Sytl4 Caap1 Stx8 Cdkn1b Stt3b Bloc1s6 Nr3c2 Hspa2 Thap2 Trmt10a Fbxo9 Ca11 Has2 Anks4b Cd3d Bend6 Alpl Rbm25 Gpc4 Bsdc1 Lsamp
Xrn2 Syne2 Kpna2 Cdk17 Dach2 Kat6a Camk1d Camsap2 Fgf13 Kcnd3 Vma12 Cyc1 Arhgef17 Gnaq Taok1 Diaph1 Asph Sphk2 Hnrnpa2b1 Eif5a2 6030458C11Rik Ahsa2 Plppr1 Brwd1 Ide
Phf2 Inpp1 Mob1b Foxm1 Scn1a Uvrag Fbxl20 Slc3a2 Stard5 C1qtnf5 Phf20 Accsl Arhgef28 Nsl1 Rab4a Nsd3 Hook3 Ube2d2a Pcnx1 Cdkn2d Rlim Taf3 Rac2 Hcn1 Celf2
Bmp1 Slc25a51 Trp53inp1 Otud6b Gtf2h1 Mbtd1 Akap17b Igdcc4 Clasp2 Bcl11b Kpna6 Scn2b Hdgfl3 Usp19 Tbr1 Fam169a Ccdc160 Ptgs1 Birc5 Arpc5 Taf4 Nufip2 Nalf1 Mfrp Rps27l
Med1 Zbtb39 Clspn Pfkfb3 Slc16a9 Hycc2 Kif1b Sypl2 Fam163a Pdgfra Zfp236 Plac8 Septin3 Tnfrsf11b Nox4 Lats2 Fbxo42 Tspan2 Adgrl4 Rap2c Xdh Klhdc7a Gjc3 Cd44 Zfp644
Smim20 Vwc2l Nfia Sp6 Spib Ppm1k Man2a1 Sgk3 Gfpt2 Kcnk6 Itsn1 Fryl Golph3l Nrcam Adm Onecut2 Ttc14 Setd5 Luc7l2 Zeb2 Tgfbr1 Unc5c Plch1 Ube2ql1 Cybrd1
Slco5a1 Ube2l3 Gucy2f Gm15417 Rnf122 Syt15 Vasn Ccdc127 Ttr Ccdc88a Nfatc4 Arhgap19 Csnk1g2 Tmx4 Cdv3 Grk5 Dhx33 Dhx37 Fam20b

Regulator: mmu-miR-706 (microRNA 706)
